# RORC (RAR related orphan receptor C)

Organism: Homo sapiens
Source: ChEA3 tissue library, brain
Content: genes co-expressed with the factor in samples of this tissue

Co-expressed genes (300):
OR6C66P, NVL, TRIM4, RP11-553E24.1, CDH2, CYP4F22, CTC-326K19.6, ZNF77, RPL7P34, IL13, GAPDHP59, TEX35, GCSAML, MGA, IL4I1, ELF5, TECRL, RP11-203I2.2, RP11-125O5.2, RP4-635E18.9, HTRA4, LDHAL6CP, RP11-457P14.6, DELEC1, CCT8,
RP11-665C16.1, DPYSL2, CTH, CHP2, AC008072.1, ASB4, AC004824.1, AC004824.2, ATOSA, CLEC4E, USP9YP13, CCDC88B, PTEN, RP11-453N18.1, VSX1, AP002962.1, RP11-157K17.5, DUOX2, RP11-147I11.1, ACTG1P22, KRT23, BSPRY, ARHGAP15, SUCLG2P4, ZNF286A,
RGS13, IRF6, ROPN1B, CPN2, ANKRD10, SNRPGP10, UGT1A7, ETNK1, RP11-460G11.2, C9orf57, HBP1, UBE2Q2P4Y, UBE2Q2P5Y, IQCF3, NECTIN4, SLC30A2, CES1P1, PRDM7, POU5F2, SRSF6, CALM2, TRIM5, PRDM14, STMN1, PROM2,
CALML5, ANKRD7, KCNE1, CSNK1A1, PCBP3, MCTP2, CLCN3P1, RPL7, EGLN3P1, IGF1, RP11-153M7.3, PLG, GRM4, CASP2, PCMTD2, LAD1, PRELP, DYNAP, PPIP5K2, ALPK1, ACOXL, CBLN3, ACSM2A, NCKIPSD, CYCSP4,
TMEM33, MUC5B, RP11-526A4.1, MARCKS, GABRA6, AL135787.1, EIF3EP2, CAPZA1, SLC35F1, RP11-749H20.3, SPATA6L, RNF217, RP11-205M3.1, ALS2, FCRL1, LPAR6, AMN1, NXNL2, BMS1P12, MMP7, AC004076.7, IGDCC4, CLDN3, SLC1A6, AKR1B15,
ZNF224, SNX29P1, SPTBN5, ZNF849P, TNFSF14, TLE2, FCSK, RPL7P14, LCLAT1, PRR35, SUSD6, MOB3C, VNN1, RP11-182N22.7, ATP2A3, ARF6, EIF4E, CYP4F11, PPP1CB, PTPN4, RP11-288K12.1, MCOLN3, C6orf62, RP11-177B4.1, FMO5,
AASS, LRRC38, IL16, HTN1, ERVMER34-1, IYD, BATF2, MORF4L1, TIAM1, HMGB3P23, SLC23A1, UFC1, RFTN2, LDHB, POGZ, GAB3, GRB7, RP11-9J18.1, GOLGA2P11, RP11-568K15.1, NSDHL, ELF3, TIGIT, C9, RP11-572P18.1,
CNOT2, RP11-157L3.11, LGSN, CTCFL, SOX4, METTL21EP, SLFN12L, DDAH1, CRTAM, HERC2P8, OR52V1P, AEBP2, PABPC1P11, SYK, KRT16P6, RP3-468K18.6, TMCO4, RP11-500M8.7, CDC42BPG, RP11-384K6.6, TMEM182, HERC2P5, RP11-1180F24.1, ASCC1, RIF1,
CFAP69, AC024560.3, TSPYL1, AKR1C5P, GAPDHP38, PIK3AP1, UBE4A, CTD-2206N4.4, BBIP1, KRT17P5, FAT2, AC097721.1, CFAP107, AMER2, STXBP3, CSTF1, ILDR1, SSX2, VNN3P, PLCB4, GLIPR1L1, RDH16, RP11-10L12.1, PAPSS1, SLC22A31,
RP11-46A10.8, RNF223, SOX9, TEKTL1, UTS2B, AZGP1, ABCC9, TMEM229B, CCL28, CAPS2, SLC5A1, SHISA6, PABPC1L2A, LINC02898, FBXO3, PARP15, ANKRD20A19P, SCART1, MMADHC, CATSPERB, ADH4, RAB37, SFMBT2, MUC1, LCN8,
SEPTIN7, TACSTD2, NFX1, IL23A, MYBPC3, RP11-318G8.1, SRGAP2C, DDX60L, EHF, NHSL1, CD180, EPPIN, KLF8, STRC, ATP5F1AP10, HORMAD1, BMS1P16, OPN1SW, NXPH3, TSC1, PRR15L, DUXAP9, SRGAP2, HDX, LINC00933,
FCRL5, GTSF1, MTND5P24, RP11-307A17.2, NOP56P2, AUNIP, RP11-386I23.1, CADPS2, FLRT3, POLR2KP1, GARRE1, PPP2R5E, EEF2K, YPEL5P2, MMS22L, DCUN1D3, C1orf116, OGT, EPG5, FANCD2, TXLNGY, TPH2, ZNF292, NUP43, TRMT9B
